# activation of adenylate cyclase activity

Organism: Sus scrofa
Source: Gene Ontology annotations
Aspect: biological process
Evidence codes: ISS sequence or structural similarity

Any process that initiates the activity of the inactive enzyme adenylate cyclase.

Genes annotated directly (1):
- ACR (acrosin): involved in, ISS

Identifier: GO:0007190
Synonyms: adenylate cyclase activation; adenylyl cyclase activation
Parent terms: is a positive regulation of adenylate cyclase activity
